# atenolol pharmacodynamics pathway

Organism: Homo sapiens
Source: Rat Genome Database Pathway Ontology annotations
Evidence codes: EXP inferred from experiment

The pathway of atenolol-target interaction and of the biochemical or physiological responses to drug. The drug is a selective antagonist of beta adrenergic type 1 receptor. Genetic variations can cause differences in the response of the organism to the drug.

Genes annotated directly: EXP from SMPDB (60):
ABCC8 ABCC9 ADRB1 AGTR1 ALG10B ATP1A1 ATP1A2 ATP1A3 ATP1A4 ATP1B1 ATP1B2 ATP1B3 ATP1B4 ATP2A2 CACNA1C CACNA1G CACNA1H CACNA2D2 CACNB1 CALM1 CHRM2 DLG1 FXYD2 HCN4 ITPR1
KCNA5 KCND3 KCNE1 KCNE2 KCNH2 KCNIP2 KCNJ11 KCNJ2 KCNJ3 KCNJ4 KCNJ5 KCNJ8 KCNK1 KCNQ1 MYLK PLCB1 PLN PRKACA PRKAR1A RYR2 SCN5A SLC8A1 SNTA1 SNTB1 SNTB2
TNNC1 TNNC2 TNNI1 TNNI2 TNNI3 TNNT1 TNNT2 TNNT3 TPM1 TPM2

Identifier: PW:0002232
Parent terms: is a atenolol drug pathway
